# Goblet Cell Epithelium Human

Organism: Homo sapiens
Source: Enrichr library CellMarker 2024
Set type: marker genes of a cell type
Resource: http://bio-bigdata.hrbmu.edu.cn/CellMarker/

Genes (17):
- MUC2 (mucin 2, oligomeric mucus/gel-forming)
- GABRP (gamma-aminobutyric acid type A receptor subunit pi)
- PBK (PDZ binding kinase)
- MUC5AC (mucin 5AC, oligomeric mucus/gel-forming)
- MYC (MYC proto-oncogene, bHLH transcription factor)
- UBE2C (ubiquitin conjugating enzyme E2 C)
- SPDEF (SAM pointed domain containing ETS transcription factor)
- WFDC2 (WAP four-disulfide core domain 2)
- ATOH1 (atonal bHLH transcription factor 1)
- CLDN10 (claudin 10)
- TRABD2A (TraB domain containing 2A)
- TFF3 (trefoil factor 3)
- TSPAN8 (tetraspanin 8)
- SPINK4 (serine peptidase inhibitor Kazal type 4)
- TSPAN13 (tetraspanin 13)
- MKI67 (marker of proliferation Ki-67)
- PTGDR (prostaglandin D2 receptor)
